H3K27me3 CD4+ CD25- Th Primary Cells
Homo sapiens, Enrichr library Epigenomics Roadmap HM ChIP-seq

Set type: genes marked by a histone modification in a cell type, from ChIP-seq
Resource: http://www.roadmapepigenomics.org/

Genes (879):
AADAC, ABCA12, ABCA4, ABCC12, ACE, ACHE, ACMSD, ACOT12, ADAM23, ADAM6, ADAMTS16, ADAMTS19, ADAMTS2, ADAMTS20, ADAMTS3, ADAMTS9, ADAMTSL2, ADCY2, ADORA2B, ADRB3, AFP, AGBL4, AGTR1, AIF1L, AK4,
AK4P3, AKR1B10, AKR1B15, AKR7A2, AKR7A3, AKR7L, ALDH2, ALOX12B, ALOX15B, ALPK3, ANGPTL2, ANGPTL4, ANKFN1, ANO5, APLN, APOE, AR, ARHGAP44, ARHGAP8, ARHGEF3, ARHGEF37, ARL14, ARSI, ART1, ASB14,
ASCL2, ASTN2, ASXL3, ATP13A5, ATP1A2, ATP1B1, ATP2B2, ATP6V1B1, AXL, B3GALT1, B3GAT2, B4GALNT2, B4GALT6, BACE1, BAIAP3, BAMBI, BASP1, BCAM, BEND6, BHLHE22, BMP2, BNC2, BOC, BPIFA2, BPIFA3,
BSND, BTBD16, BTBD3, C1QL1, C1QTNF4, C2CD4B, CA10, CA14, CA2, CA4, CACHD1, CACNA1B, CACNA1D, CACNA2D1, CACNB2, CADPS2, CAP2, CASKIN1, CASP14, CAV1, CBFA2T3, CBLN4, CBS, CCBE1, CCDC40,
CCDC50, CCDC54, CCDC63, CCDC80, CCDC85A, CCKAR, CCKBR, CCL18, CCL20, CCL3, CCL3L1, CCL3L3, CCNJL, CCR10, CD109, CD302, CD86, CDA, CDC42EP1, CDCA7, CDH1, CDH2, CDH7, CDH8, CDHR5,
CEBPA, CERS1, CFTR, CGREF1, CHAD, CHAT, CHRDL1, CHRDL2, CHRNA2, CHRNB2, CHRNB4, CHST13, CHST3, CHST4, CHST9, CLCA2, CLDN18, CLDN3, CLDN5, CLEC6A, CLEC7A, CMA1, CMBL, CNRIP1, CNTN1,
CNTN4, CNTN5, CNTNAP1, COL11A1, COL15A1, COL22A1, COL3A1, COL4A5, COL4A6, COL5A1, COL6A5, COL8A1, COL9A3, COX6B2, COXFA4L2, CPA3, CPLX2, CPLX3, CPNE4, CPNE5, CPNE7, CPT1C, CR1, CR1L, CRABP1,
CRHBP, CRISPLD1, CRLF1, CRNN, CRYBB2, CRYGD, CSRP2, CST3, CTHRC1, CTNNA2, CTNNA3, CTNND2, CXCL5, CXCL6, CYP11A1, CYP2G1P, CYP2S1, CYP3A43, CYP3A5, CYP4A11, CYP4A22, DACH2, DACT1, DAPK1, DCHS2,
DCLK1, DEFB119, DENND5B, DEPDC1, DGAT2, DKK3, DLGAP1, DLL4, DNAJC22, DNTT, DOC2A, DOC2B, DOCK1, DOK7, DPP6, DPYSL2, DUSP4, DYNC1I1, DZIP1L, EBI3, ECEL1, EFHB, EGF, EGFEM1P, EHD2,
ELAVL3, ELAVL4, ELN, ELOVL4, EPB42, EPCAM, EPDR1, EPHA5, EPHA6, EPHA7, EPHB4, EPHX3, EPN3, ESRRB, ESYT3, EVC, EXOC3L2, EYA4, F11, F2R, F2RL1, FAAH, FABP6, FADS1, FAIM2,
FAM110D, FAM135B, FAM163A, FAM184B, FAM20C, FAT1, FAT4, FBXL16, FBXL7, FCRL3, FCRL5, FEZ1, FEZF2, FGF17, FGFR2, FIGN, FKBP9, FMN1, FNDC7, FOXA1, FOXA3, FOXB1, FPR2, FPR3, FREM3,
FRG2, FRG2B, FRG2C, FRMD3, FRMD5, G0S2, GABRA2, GABRB3, GABRD, GABRE, GABRG3, GABRP, GAD1, GAL, GALNTL6, GAP43, GAS2L1, GAS2L3, GAS7, GATM, GCAT, GDF1, GFRA3, GHSR, GLDN,
GLIS1, GLRA1, GLRB, GLT1D1, GNAI1, GNG13, GNG4, GOLIM4, GPC4, GPM6A, GPR101, GPR153, GPR156, GPR158, GPR25, GPR31, GPR37L1, GPR50, GPR62, GPRC5B, GRB14, GREB1L, GRHL3, GRIA1, GRIA3,
GRIA4, GRIK1, GRIN2D, GRIN3B, GRM3, GRM5, GRM6, GSC, GUCY1A2, GUCY1B2, GUCY2D, GULP1, GXYLT2, HAND2, HAS3, HCN1, HCN2, HCRTR1, HCRTR2, HECW2, HEPACAM, HES7, HHIP, HLX, HMGCS2,
HNF4A, HOXB8, HPGD, HS3ST5, HS6ST3, HSPB3, HSPB8, HTR1B, HTR2C, ID1, IFITM10, IGDCC3, IGLL1, IGLL5, IGSF21, IGSF9, IKZF2, IL12RB2, IL17C, IL17RB, IL1RAPL2, IL20, IL23R, IL6, INA,
IQGAP3, IRAK3, IRX3, IRX5, ISM2, JAG2, JDP2, KCNA4, KCNB2, KCND2, KCNE3, KCNF1, KCNG3, KCNH4, KCNH7, KCNJ2, KCNJ3, KCNK16, KCNK9, KCNN2, KCNQ4, KCNT2, KCTD8, KIAA1614, KIF6,
KLHL13, KLHL23, KLRC1, KLRC4, KRT26, KRT39, KRT72, KSR2, KY, LAMA2, LAMA5, LCE6A, LDLRAD2, LGALS3, LGR6, LHX1, LILRA1, LILRA2, LILRA3, LILRA4, LILRA6, LILRB1, LILRB2, LILRB5, LIN7A,
LINGO1, LINGO3, LMO1, LPO, LRRC71, LRRIQ4, LRRK2, LRRN2, LTBP1, LTBR, LYPD1, MACF1, MAGI1, MAP1A, MAP2, MAPK12, MATN2, MCAM, MCOLN2, MDFI, ME1, MEGF11, MEIS2, MEOX2, MESP1,
MEST, METTL21C, MFAP2, MGAT3, MGAT5B, MIPOL1, MIR1179, MIR147B, MIR181A2, MIR190A, MIR190B, MIR199B, MIR379, MIR411, MIR483, MIR9-2, MLF1, MMP12, MMP16, MMP2, MMP28, MOXD1, MPPED2, MPST, MRAS,
MRGPRX2, MRGPRX3, MS4A1, MS4A13, MSANTD3-TMEFF1, MSGN1, MSX2, MT1X, MT2A, MYBPC2, MYCN, MYO1B, MYOC, MYOCD, MYRIP, MYT1, NANOS2, NAV1, NCAN, NCCRP1, NCKAP5, NCS1, NDRG4, NEBL, NES,
NEUROD1, NEUROG2, NEUROG3, NEXN, NFATC4, NHSL3, NID1, NKAIN3, NKAPL, NKX1-2, NKX6-2, NLGN4X, NLGN4Y, NMBR, NME5, NNMT, NODAL, NOL3, NOL4, NOTO, NOTUM, NPAS3, NPBWR1, NPFFR2, NPM2,
NPPC, NPR1, NPVF, NPW, NPY2R, NR0B1, NRG1, NRG3, NTN3, NXPH3, OLIG1, OPHN1, OR10A6, OR10T2, OR10V1, OR11H6, OR14C36, OR1D2, OR1D4, OR1D5, OR1S1, OR1S2, OR2AG1, OR2AG2, OR2K2,
OR2T6, OR4K1, OR51B6, OR51F1, OR51S1, OR52E6, OR52E8, OR52N5, OR56A5, OR5K3, OR5P2, OR5P3, OR6C1, OR6C2, OR6K2, OR7G3, OR8B8, OTOP1, OVOL2, OXR1, P2RY1, P4HA2, PACSIN3, PADI3, PAK3,
PALLD, PALM, PATE4, PAX5, PCDH17, PCDH19, PCDH9, PCDHA11, PCDHA2, PCDHB1, PCDHGA7, PCSK2, PCSK9, PDE3A, PDGFD, PDK4, PDLIM3, PDZRN4, PENK, PERP, PHGDH, PHLDA2, PHOSPHO1, PHYHIPL, PIK3R3,
PITX3, PKD2L1, PLA2G2D, PLCD4, PLD1, PLEKHG1, PLEKHG6, PLS3, PNCK, PNMA2, PNMT, PODN, POLR2F, PON2, POPDC3, POU3F3, POU3F4, PPARG, PPFIA2, PPP1R3C, PPP1R3G, PRELID2, PRG3, PRIMA1, PRKAG3,
PRKCG, PRPH, PRPS1L1, PRRG4, PRRT4, PRSS12, PTCHD1, PTGER1, PTK7, PTPN21, PTPRD, PTX3, PXDC1, RAB38, RAD51AP2, RADIL, RALYL, RAMP1, RAMP3, RANBP17, RASAL2, RASEF, RASGRP3, RBFOX1, RBM46,
RBMXL2, RBP1, RBP4, RBPMS2, RGS4, RHOBTB3, RIIAD1, RIMKLA, RNF150, RNF207, RNF212, RNF220, ROBO1, ROBO2, ROR1, ROR2, RPP25, RPRML, RPS6KA6, RTBDN, RTKN, RUNDC3A, RUSC2, RXFP2, S1PR3,
S1PR5, SAA4, SACK1B, SACK1F, SACS, SCCPDH, SCEL, SCN10A, SCN8A, SCN9A, SCRG1, SCRT1, SDR16C5, SEC14L4, SEC14L5, SEMA3C, SEMA3F, SEMA5A, SEMA6A, SEMA6D, SERPINB11, SERPINE1, SFRP1, SFRP5, SFTPD,
SGCZ, SGK1, SH2D5, SHC2, SHC4, SHH, SHISA2, SHISA3, SHISA8, SIAH3, SIGLEC10, SIGLEC11, SIGLEC14, SIGLEC16, SIGLEC5, SIRPA, SKAP2, SKOR1, SLC10A4, SLC16A8, SLC16A9, SLC18A1, SLC18A3, SLC24A5, SLC25A21,
SLC26A8, SLC27A2, SLC27A6, SLC29A4, SLC2A14, SLC2A3, SLC30A3, SLC38A3, SLC47A1, SLC47A2, SLC5A7, SLC6A15, SLC6A20, SLC7A4, SLIT1, SLIT2, SLITRK3, SLITRK5, SMO, SMOX, SMTNL2, SNCA, SNCAIP, SNTG2, SNX16,
SNX22, SNX31, SOX17, SOX3, SOX4, SOX9, SP7, SPATS1, SPON1, SPR, SPRY2, SPTSSB, SRPX, SRPX2, SRRM4, ST14, ST6GALNAC5, STEAP3, STK33, STMN4, STXBP5L, SULF2, SULT2A1, SUOX, SYN3,
SYNC, SYNGR1, SYNGR3, SYNPR, SYT1, SYT10, SYT17, TAAR2, TANC1, TBC1D16, TCL1A, TDRD5, TFAP2C, TFAP2D, TGFB1I1, TGM3, TGM5, THBS4, THSD4, TIMP4, TLL1, TLL2, TM6SF2, TMC5, TMEFF1,
TMEM130, TMEM132A, TMEM132D, TMEM132E, TMEM145, TMEM151A, TMEM196, TMEM200B, TMEM47, TMEM74, TMPRSS2, TNFRSF10A, TNFRSF10B, TNFRSF10C, TNFRSF10D, TNFRSF11B, TNMD, TNRC18, TNS3, TOX3, TRH, TRIM58, TRPC4, TRPC6, TRPV4,
TSGA13, TSKU, TSLP, TST, TTC34, TTLL6, TTLL9, TUBA8, TYMS, UBE2E2, UBQLN3, UCHL1, UGGT2, UGT1A10, UGT1A3, UGT1A4, UGT1A5, UGT1A7, UGT1A8, UGT1A9, UNC5C, UPB1, UPK3A, UST, VEGFC,
VIPR2, VSTM5, VWA3B, VWC2, WFDC9, WIF1, WNK2, WNT11, WNT3A, WNT7A, WTIP, XKR4, XKR5, XKR7, YIPF7, ZFHX3, ZFHX4, ZFP37, ZFPM2, ZNF358, ZNF365, ZNF471, ZNF516, ZNF618, ZNF804A,
ZNF880, ZPLD1, ZSWIM2, ZYG11A
